Organism: Homo sapiens
Source: Harmonizome dataset HMDB Metabolites of Enzymes
Set type: metabolite
Association: protein-metabolite associations by manual literature curation
Measurement: association by literature curation

Genes (34):
- PLB1 (phospholipase B1)
- DGAT1 (diacylglycerol O-acyltransferase 1)
- LIPE (lipase E, hormone sensitive type)
- DGAT2 (diacylglycerol O-acyltransferase 2)
- CES1 (carboxylesterase 1)
- MGLL (monoglyceride lipase)
- LIPC (lipase C, hepatic type)
- LPL (lipoprotein lipase)
- PNLIP (pancreatic lipase)
- CPT1A (carnitine palmitoyltransferase 1A)
- APOB (apolipoprotein B)
- P4HB (prolyl 4-hydroxylase subunit beta)
- LIPF (lipase F, gastric type)
- APOA4 (apolipoprotein A4)
- MOGAT1 (monoacylglycerol O-acyltransferase 1)
- LIPA (lipase A, lysosomal acid type)
- CPT2 (carnitine palmitoyltransferase 2)
- APOE (apolipoprotein E)
- PNLIPRP1 (pancreatic lipase related protein 1)
- APOC3 (apolipoprotein C3)
- APOA1 (apolipoprotein A1)
- MOGAT2 (monoacylglycerol O-acyltransferase 2)
- LIPG (lipase G, endothelial type)
- PNPLA4 (patatin like domain 4, phospholipase and triacylglycerol lipase)
- MOGAT3 (monoacylglycerol O-acyltransferase 3)
- CPT1B (carnitine palmitoyltransferase 1B)
- PNPLA3 (patatin like domain 3, 1-acylglycerol-3-phosphate O-acyltransferase)
- PNLIPRP2 (pancreatic lipase related protein 2 (gene/pseudogene))
- CETP (cholesteryl ester transfer protein)
- SLC27A1 (solute carrier family 27 member 1)
- CD36 (CD36 molecule (CD36 blood group))
- APOA5 (apolipoprotein A5)
- MTTP (microsomal triglyceride transfer protein)
- CEL (carboxyl ester lipase)

Gene set: TG(18:1(11Z)/18:3(6Z,9Z,12Z)/20:4(5Z,8Z,11Z,14Z))
Link: http://www.hmdb.ca/metabolites/HMDB49418
